Organism: Homo sapiens
Source: Enrichr library BioPlex 2017
Set type: proteins that physically interact with the named protein or belong to its complex
Resource: http://bioplex.hms.harvard.edu/

Genes (13):
- DGCR8 (DGCR8 microprocessor complex subunit)
- GPATCH4 (G-patch domain containing 4 (gene/pseudogene))
- H1-1 (H1.1 linker histone, cluster member)
- H1-6 (H1.6 linker histone, cluster member)
- PDGFB (platelet derived growth factor subunit B)
- PRR11 (proline rich 11)
- RBM4 (RNA binding motif protein 4)
- RPL37A (ribosomal protein L37a)
- RPL7 (ribosomal protein L7)
- RPS2 (ribosomal protein S2)
- RPSA (ribosomal protein SA)
- ZBTB48 (zinc finger and BTB domain containing 48)
- ZCRB1 (zinc finger CCHC-type and RNA binding motif containing 1)

Gene set: UTP23
